# Eastern equine encephalitis virus p123 protein

Organism: Homo sapiens
Source: Enrichr library Virus-Host PPI P-HIPSTer 2020
Set type: human proteins that interact, or are predicted to interact, with a virus or viral protein
Resource: http://phipster.org/

Genes (20):
BRCA1, CTNNB1, ELAVL1, FN1, ITGA4, PFAS, RB1, RBL1, RBL2, SFN, SIRT1, SUMO2, UBC, UBD, YWHAB, YWHAE, YWHAG, YWHAH, YWHAQ, YWHAZ
